# GASTRIC ADENOCARCINOMA CELL LINE

Organism: Homo sapiens
Source: Enrichr library TISSUES Curated 2025
Set type: genes or proteins expressed in a tissue or cell type
Resource: https://tissues.jensenlab.org/Search

Genes (16):
PRSS58, PQBP1, PLAAT4, CTSE, CNPY2, VMA12, LGALS3, ITM2C, NAA15, RARRES2, RRP7A, PPHLN1, EMCN, TMCO1, TACC1, UBE2E3
